Organism: Canis lupus familiaris
Source: Gene Ontology annotations
Aspect: cellular component
Evidence codes: IBA biological aspect of ancestor; IEA electronic annotation

Genes annotated directly (4):
- NUMA1 (nuclear mitotic apparatus protein 1): located in, IEA
- KIF18A (kinesin family member 18A): is active in, IBA
- KIF18B (kinesin family member 18B): is active in, IBA
- CCSAP (centriole, cilia and spindle associated protein): located in, IEA

Further genes annotated to more specific terms (2):
- MAPRE3 (microtubule associated protein RP/EB family member 3)
- MISP

GO term: mitotic spindle astral microtubule
Any of the mitotic spindle microtubules that radiate in all directions from the spindle poles and are thought to contribute to the forces that separate the poles and position them in relation to the rest of the cell.
Identifier: GO:0061673
Parent terms: is a astral microtubule; part of mitotic spindle
Child terms with annotated genes: mitotic spindle astral microtubule end (2)
